Norbixin
Homo sapiens, Probes & Drugs

Targets (5):
- TDP1 (tyrosyl-DNA phosphodiesterase 1): biochemical pActivity 5.55
- HSD17B10 (hydroxysteroid 17-beta dehydrogenase 10): biochemical pActivity 4.6
- RECQL (RecQ like helicase): biochemical pActivity 4.95
- ALOX15 (arachidonate 15-lipoxygenase): biochemical pActivity 4.6
- ALDH1A1 (aldehyde dehydrogenase 1 family member A1): biochemical pActivity 4.5
